# regulation of synapse organization (GO:0050807)

Organism: Caenorhabditis elegans
Source: WormEnrichr library GO Biological Process AutoRIF
Set type: genes linked to the term through PubMed papers that mention both

Genes (12):
- lig-4 (DNA ligase IV)
- atn-1 (Alpha-actinin, sarcomeric)
- unc-40 (Netrin receptor unc-40)
- eat-6 (Sodium/potassium-transporting ATPase subunit alpha)
- dlk-1 (Mitogen-activated protein kinase kinase kinase dlk-1)
- rabx-5 (Rab5 GDP/GTP exchange factor)
- rab-5 (small monomeric GTPase)
- zyx-1 (Zyxin)
- pmk-3 (Mitogen-activated protein kinase pmk-3;mitogen-activated protein kinase)
- rpm-1 (E3 ubiquitin-protein ligase rpm-1)
- unc-6 (Netrin unc-6)
- clec-38 (C-type lectin domain-containing protein 38)
